# Uri1

Organism: Mus musculus
Source: miEAA, miRTarBase mature

microRNAs (4):
- mmu-miR-1192
- mmu-miR-203-3p
- mmu-miR-425-5p
- mmu-miR-495-3p
